MT-CO3 (Homo sapiens): relations recorded in curated interaction databases

MT-CO3 interacts with ALG3 (IntAct) [PMID 29547901]; CLEC16A (BioGRID) [PMID 36538041]; CNTRL (IntAct/BioGRID) [PMID 26638075]; COA3 (IntAct/BioGRID) [PMID 23260140, 23362268]; COX4I1 (IntAct/BioGRID/HPRD) [PMID 14607829, 23260140, 33961781]; COX5A (IntAct/HPRD) [PMID 14607829, 23260140]; COX6A1 (BioGRID) [PMID 33961781]; COX6B1 (IntAct) [PMID 23260140]; COX6C (IntAct) [PMID 23260140]; COX7A1 (BioGRID) [PMID 33961781]; COX7A2 (IntAct) [PMID 23260140]; COX7B (IntAct) [PMID 23260140]; FFAR1 (BioGRID) [PMID 33961781]; HSPB2 (IntAct/BioGRID) [PMID 26465331]; HTT (IntAct) [PMID 17500595]; KRAS (IntAct/BioGRID) [PMID 25640309]; LIG4 (BioGRID) [PMID 22990118]; LPAR1 (IntAct/BioGRID) [PMID 28514442]; MT-CO1 (HPRD) [PMID 14607829]; MT-CO2 (IntAct/HPRD) [PMID 14607829, 23260140]; NDUFA4 (IntAct) [PMID 23260140]; PNKD (IntAct) [PMID 23260140]; PRC1 (BioGRID) [PMID 31586073]; PRKN (BioGRID) [PMID 35509820]; RAC1 (BioGRID) [PMID 21988832].
MT-CO3 interacts with RIGI (BioGRID) [PMID 32513696]; SCO1 (IntAct) [PMID 23260140]; SLC25A13 (IntAct) [PMID 23260140]; SNCA (IntAct/HPRD) [PMID 12059041]; TRIM6 (BioGRID) [PMID 31992359].
MT-CO3 is affected by copper cation (IntAct) [PMID 14681455, 30030361, 30030519]; heme (IntAct) [PMID 14681455, 30030361, 30030519].
MT-CO3 is in a complex with CMC1 (CORUM) [PMID 23260140]; COA1 (CORUM) [PMID 23260140]; COA3 (CORUM) [PMID 23260140]; COX14 (CORUM) [PMID 23260140]; COX15 (CORUM) [PMID 23260140]; COX16 (CORUM) [PMID 23260140]; COX4I1 (IntAct/CORUM) [PMID 14681455, 23260140, 30030361, 30030519]; COX5A (IntAct/CORUM) [PMID 14681455, 23260140, 30030361, 30030519]; COX5B (IntAct) [PMID 14681455, 30030361, 30030519]; COX6A1 (IntAct) [PMID 14681455, 30030361, 30030519]; COX6B1 (IntAct) [PMID 14681455, 30030361, 30030519]; COX6C (IntAct/CORUM) [PMID 14681455, 23260140, 30030361, 30030519]; COX7A2 (IntAct) [PMID 14681455, 30030361, 30030519]; COX7B (IntAct) [PMID 14681455, 30030361, 30030519]; COX7C (IntAct) [PMID 14681455, 30030361, 30030519]; COX8A (IntAct) [PMID 14681455, 30030361, 30030519]; MT-CO1 (IntAct/CORUM) [PMID 14681455, 23260140, 30030361, 30030519]; MT-CO2 (IntAct/CORUM) [PMID 14681455, 23260140, 30030361, 30030519]; NDUFA4 (IntAct) [PMID 14681455, 30030361, 30030519]; SURF1 (CORUM) [PMID 23260140]; TIMM21 (CORUM) [PMID 23260140].